Gene list: Rhizomelic chondrodysplasia punctata type 2
Species: Homo sapiens
Database: Enrichr library Rare Diseases AutoRIF Gene Lists
Set type: genes associated with a disease
Resource: https://amp.pharm.mssm.edu/geneshot/

Genes (24):
AGPS, AHNAK, COL11A1, CUL4A, DDB1, EBP, FAR1, GNPAT, GSK3B, NTS, PEX1, PEX10, PEX12, PEX2, PEX5, PEX5L, PEX6, PEX7, PHEX, PHYH, PLP1, PTS, RBX1, TYR
